Disease: ovary serous adenocarcinoma
Species: Xenopus laevis
Database: Alliance of Genome Resources disease annotations
Description: An ovary adenocarcinoma that derives from the lining of a cavity that produces a serum-like fluid (a serous cavity).
Identifier: DOID:5744
Synonyms: malignant ovarian serous tumor; ovarian serous adenocarcinoma
Parent terms: is a serous cystadenocarcinoma; is a ovary adenocarcinoma
Evidence codes: IEA electronic annotation

Associated genes (4):
- bsg.L (basigin (Ok blood group) L homeolog): marker via orthology, IEA based on BSG (Hsa)
- bsg.S (basigin (Ok blood group) S homeolog): marker via orthology, IEA based on BSG (Hsa)
- tp53.L (tumor protein p53 L homeolog): implicated via orthology, IEA based on TP53 (Hsa)
- tp53.S (tumor protein p53 S homeolog): implicated via orthology, IEA based on TP53 (Hsa)
